Organism: Xenopus laevis
Source: Gene Ontology annotations
Aspect: biological process
Evidence codes: ISS sequence or structural similarity

Genes annotated directly (1):
- tpr.S (translocated promoter region, nuclear basket protein S homeolog): acts upstream of or within, ISS

GO term: positive regulation of heterochromatin formation
Any process that activates or increases the frequency, rate or extent of heterochromatin formation.
Identifier: GO:0031453
Synonyms: positive regulation of heterochromatin assembly; up regulation of heterochromatin formation; up-regulation of heterochromatin formation; upregulation of heterochromatin formation
Parent terms: is a regulation of heterochromatin formation; is a positive regulation of cellular component biogenesis; is a positive regulation of heterochromatin organization
Regulates: positively regulates heterochromatin formation
